GO term: tRNA modification
Species: Danio rerio
Database: Gene Ontology annotations
Description: The covalent alteration of one or more nucleotides within a tRNA molecule to produce a tRNA molecule with a sequence that differs from that coded genetically.
Identifier: GO:0006400
Parent terms: is a tRNA processing; is a RNA modification
Child terms with annotated genes: tRNA wobble base modification (20); tRNA dihydrouridine synthesis (4); tRNA threonylcarbamoyladenosine modification (6); charged-tRNA amino acid modification (1); tRNA methylation (19); tRNA pseudouridine synthesis (3); wybutosine biosynthetic process (4); tRNA thio-modification (5); tRNA methylthiolation (1); mitochondrial tRNA modification (4)
Aspect: biological process
Evidence codes: IBA biological aspect of ancestor; IEA electronic annotation; ISS sequence or structural similarity

Genes annotated directly (8):
- thumpd1 (THUMP domain containing 1): involved in, IEA; IBA
- qtman (queuosine-tRNA mannosyltransferase): involved in, ISS; IBA
- mettl1 (methyltransferase 1, tRNA methylguanosine): involved in, IEA; ISS
- trit1 (tRNA isopentenyltransferase 1): involved in, IBA; IEA
- dtwd1 (DTW motif tRNA-uridine aminocarboxypropyltransferase 1): involved in, ISS; IBA; IEA
- elp5 (elongator acetyltransferase complex subunit 5): involved in, IBA
- qtgal (queuosine-tRNA galactosyltransferase): involved in, ISS
- wdr4 (WD repeat domain 4): involved in, ISS; IBA

Genes annotated directly: involved in, IEA (9):
alkbh8, cdkal1, dtwd2, gtpbp3, kti12, qtrt1, qtrt2, thg1l, tyw2

Further genes annotated to more specific terms (42):
adat2, ctu1, ctu2, dalrd3, dus1l, dus2, dus3l, dus4l, elp1, elp2, elp3, elp4, elp6, ftsj1, mettl2a, mocs3, mto1, nsun3, osgep, osgepl1, pus1, pusl1, rpusd1, sepsecs, si:ch211-153b23.3,
si:ch211-153b23.4, si:ch211-225b11.4, tarbp1, tp53rk, tprkb, trmt10a, trmt10b, trmt44, trmt5, trmt6, trmt61b, trmu, tyw1, tyw3, tyw5, urm1, wdr6
